Organism: Homo sapiens
Source: Harmonizome dataset GEO Signatures of Differentially Expressed Genes for Diseases
Set type: disease perturbation
Association: gene-disease associations by differential expression of gene following disease perturbation
Measurement: gene expression by microarray

Increased expression (300):
ACBD3, TRMT112, FAM133A, LOC285812, PTCD3, USP14, SFXN1, ZBTB43, EPRS1, USP16, DDB1, CEP350, ECPAS, SESTD1, ZNF652, LOC440434, RBKS, DIS3L2, EIF3A, SECISBP2, DPM2, NRM, VPS33B, ARHGAP21, CDH2,
MAP3K5, SON, CERT1, OXSM, CUL5, EXOC1, RBBP6, ZNF521, BAZ2B, XRCC2, TRIM41, AASDH, YTHDC2, ZMYM5, ZDHHC9, ANKRD49, RPS6KB1, DTX4, DDX27, PHF3, BAG5, ZDHHC13, TPT1-AS1, UBXN7, UBE3A,
LEMD3, CEP295, DERL2, PDPK1, FTO, NEMF, ZC3H10, HACE1, SMAD5, LRCH1, ELOVL7, YJU2B, CPEB4, AACS, SLC35E1, LOC100289098, BOD1, PGAM2, VIRMA, BZW1, IFNGR1, CCAR1, ZNF133, PRPF31, GLS2,
SATB1, RNF149, SH3BP5, PRKAB2, TMF1, LOC114224, GNL3L, ZNF567, EXOSC7, CUTC, TAF1D, GNAS, PDP1, POP1, PMPCB, PRPSAP2, PACS2, LOC100128416, CNBP, ZNF281, TEX10, METTL8, ALG8, RAB9B, SEC31A,
TUT7, B4GALT5, AFF1, NFATC3, ARID2, MRM3, TRMT6, TXNL4B, RTF1, CWC27, DDX59, FLVCR1, SNX11, CSMD3, DEMA1, XPA, MRPL44, BPGM, MGA, GNL3, JAKMIP2, ADGRB3, FAXC, ARHGEF2, ULK4,
LOC153682, ZNF451, TTF1, ALS2, NKTR, AZI2, TXNDC5, BBX, FURIN, TMEM107, MSANTD3, CD40, ZNF398, FKSG49, ANAPC16, MAP3K3, KHDRBS1, ORC6, ZNF304, NRIP1, CRCP, ERCC5, NRDC, TTC14, THAP6,
LPXN, THUMPD3, LRCH2, TRIT1, LMNA, CELF2, BRWD1, ZSCAN21, OTUD3, ALKBH8, TMCC1, JRK, NUP98, LYST, MYO18A, SUSD4, DMXL2, ASB8, NELL2, KLHL2, SMARCC1, LSM11, EIF5B, LOC100996385, PI4KB,
FANCL, INPP5K, PPM1K, MRM2, SESN1, TCF4, KBTBD6, RIMS2, TRIAP1, TXNL1, C8orf33, KCTD15, ZSCAN16, MORN4, RFXAP, INPP5B, PTMA, RESF1, TRIM25, CUL3, CCDC59, ACBD6, SUV39H2, DIP2B, TMEM184A,
PCDHB14, ZCCHC7, DARS1, UBAP2, FECH, DCLRE1B, BRD9, THEM4, KAT6B, BLOC1S1, CPEB1, CPSF7, TSC1, PAK2, PELP1, PTTG1, ROCK2, IFT172, SH3KBP1, SRSF7, RSBN1, SDHAF2, METTL15, SETD2, PAX6,
KIDINS220, ZNF529, NIPBL, MRPS27, USP51, ZNF502, USP7, SIRT1, INPP4A, RIF1, RND2, SKIC2, ZNF805, CUL4A, RABL6, SCAPER, LIAS, ZFP3, CHADL, CGN, TTC4, MCAT, ZBTB44, MACO1, ZNF638,
ARMH4, ITFG2, TMEM69, RGS17, KCTD9, TAF6, VCF1, PHF10, SSBP3, ZNF385A, SPATS2, NKAIN2, SREK1IP1, FNBP1, NTRK3, CCDC32, PTP4A2, KCNJ6, SMARCA4, SPRN, TMEM167B, TBC1D22A, TTC7B, MRPS23, RGL1,
FLRT3, PPP1R9A, ZNF250, DYRK4, BRF1, COQ3, LDLR, PDSS1, POLR2B, RPAP2, DET1, ZNF526, CUEDC1, GART, CPVL, ASCC3, TAF3, CCDC51, DHX57, PSME4, ANKRD36B, FAM8A1, C15orf40, HPS5, HIPK2

Decreased expression (300):
LDHB, UBE2L3, TTPAL, CRK, NMNAT2, LTAP1, CNNM2, ZNF677, RPL23A, LSM14A, KDELR2, MAGED2, SNX3, TUBGCP4, SNRPD3, CBX1, ROMO1, HACD3, NSD2, IFFO1, RTRAF, EMC3, MAIP1, PSMD11, KCTD20,
GMPR2, EIF3H, SIDT2, ABI2, RRAGC, NDUFB2, ATP5F1B, UFSP2, THYN1, PHC1, SNHG6, TMBIM4, COQ10A, TRAPPC3, OAZ1, WIPI1, MIMS2, RPS10, ZNF329, ZCCHC17, LSM6, IPO7, SSR4, KIF3B, STOML2,
CEP19, RPS11, MTMR4, ABCC10, RPL19, PARP2, XRN2, IARS2, SRP68, ZMAT3, MRPL36, CBFA2T2, MAPK6, ZSWIM5, SYN2, BEX1, MRPL16, UFC1, DDX1, ATP5F1C, PDCD2, PIP4K2C, SUPT7L, ATP5IF1, HDAC3,
PSMA2, UNC50, ZFYVE9, UBE2F, MRPS11, TM9SF2, RAB28, MGST2, RAB4A, EIF3K, SERINC3, C14orf119, SAV1, DAGLB, ZNF512, RAB5IF, ZCCHC10, UTP20, CA10, ARL5A, SYT11, RPL22, UCHL3, COPS5, PI4K2B,
TMCO1, SPHKAP, TBC1D5, MRPS22, DFFA, ACAD8, BEX2, ATL1, PANK3, ZNF33A, MAEA, RPLP0, SAP18, SELENOH, COP1, PDZD11, PTGR1, SUMF1, ZRSR2, UBE3B, MAGEF1, FAABTP, PMS2, LAPTM4B, NDUFB5,
COX6B1, TSPAN7, CHGB, MTCH2, HARS2, LPP, MRPS14, SEC11A, UBE2L6, DCTN6, AIDA, TWF2, UBE2Q2, BRD1, VKORC1L1, UVRAG, UQCRFS1, IFI27L1, NGRN, DDRGK1, ARIH1, PNMA1, HNRNPR, MDH1, C1orf122,
TMEM126A, SERGEF, GPRASP1, SYT9, PCNA, SIRAL1, SMG9, CADPS, MNT, TCEAL7, VARS2, SPIN1, EIF4A1, CORO2A, SEC13, TBCK, RPL7A, CYP26B1, ARNT, MAPRE2, ATIC, CIAPIN1, MAGI1, DDX47, GID8,
SUMO3, SLC17A5, CLEC3B, SALL2, SGSM1, PDIA3, PXMP2, BEX3, KIFBP, METTL13, NDUFS3, ULK2, POLB, PPM1D, SS18L2, ELAVL1, LOC284578, CTTNBP2NL, PEX12, SCNM1, MTMR9, FAM32A, CREB5, LHFPL4, RSRC2,
CIAO2A, TFCP2, JTB, CCNG1, ADSL, BMPR1A, HSBP1, NHP2, ARHGAP22, NTAN1, RPL29, TOMM5, GOT2, ATP2B4, JAZF1, EEF1B2, SURF4, HNRNPA2B1, NICN1, NDRG3, SAP130, ELP4, PEX11B, DROSHA, CMAS,
CCNJL, MLLT11, CEP78, UBE2A, PSMD8, CCNDBP1, IFT38, ISG20L2, ZNF432, COA6, SCG5, ZCWPW1, JPT1, COPS2, PIP5K1B, UBE2E3, RPL28, GLS, SLTM, PRMT5, ATG13, HMGN4, TAF9, PSME3, DANCR,
RPS3A, CABLES2, METTL3, PPP1R11, RPL3, POLR2F, MRPL34, CCDC43, CIAO2B, KMT5B, PPP2R3C, MED22, MRPL32, UTP4, CHCHD2, PRDM10, KGD4, TBC1D14, STAM, CETN2, BCL2L11, FUS, SEC16A, SLC24A3, TCEAL3,
MORF4L1, ERLIN2, SLC25A12, PRPF3, ATP5MC3, HMGXB4, SRP14, MAPK10, PSMD14, FBXO36, YBEY, HSPA8, RWDD1, COIL, SLC25A5, RAB22A, ACOT13, C17orf58, RBBP4, CLN8, ATP6V1D, TMOD1, CD59, LOC100126784, CORO1C

Set: Schizophrenia_CNS - Brain - Cerebellum (MMHCC)_GSE4036
Study: GSE4036
Link: http://www.ncbi.nlm.nih.gov/geo/query/acc.cgi?acc=GSE4036
